Set: Endothelial Cell Artery Mouse
Species: Mus musculus
Database: Enrichr library CellMarker 2024
Set type: marker genes of a cell type
Resource: http://bio-bigdata.hrbmu.edu.cn/CellMarker/

Genes (23):
Bmx Cdh5 Cldn5 Cxcl12 Efnb2 Emcn Ephb4 Fabp4 Gja4 Gja5 Hey1 Igfbp5 Mecom Nell1 Nos3 Notch1 Notch4 Nt5c3 Nts Pecam1 Sema3g Stmn2 Vcam1
